# MEF2D (myocyte enhancer factor 2D)

Organism: Homo sapiens
Source: ChEA3 tissue library, heart
Content: genes co-expressed with the factor in samples of this tissue

Co-expressed genes (300):
THRA, CLUH, DENND4B, RILPL1, CRAT, NFE2L1, EEF1A2, FOXO4, NFIC, TOB2, USP2, IQSEC1, ADSS1, SLC25A42, CRY2, TNIP1, TMEM127, ARAF, RAD23A, ST3GAL3, ACO2, PHF2, IPO13, SIRT2, ZER1,
SEMA6C, FBXW4, SGCA, KCNJ11, CAND2, PROB1, HOOK2, CNNM4, PARVB, ARHGEF10L, TBC1D17, PDK2, SDHA, CASKIN2, UBE2D4, TFEB, CYTH1, ZHX2, PPP1R13L, ACSS2, PRKACA, DUSP22, SPG7, EPN2, TRIM54,
FEM1A, MDH2, ASB8, URGCP, OGDH, ILRUN, KLHL30, GYS1, DLST, TOM1, EPS15L1, SYPL2, BLCAP, EZH1, ANKH, SLC12A7, AMIGO1, KIF1C, GPR157, ABR, ARHGAP27, SLC27A1, LRRC20, POU6F1, EEFSEC,
COQ8A, TRAK1, ZBTB47, SLC6A8, NDUFA10, CKM, IDH2, DNAJA3, MRPL38, MYH14, BCL7B, NDUFS2, TMEM143, IDH3G, USF2, RPL3L, RDH13, PNPLA2, NDUFS8, DCAF8, SPEG, TMEM201, ARHGEF37, COX10, FXR2,
MFN2, ALPK3, TBC1D25, PGM1, MTFR1L, KCNQ4, MINDY1, AKAP1, ATP1A2, DMAC2, PACSIN3, IVD, ZNF865, WFS1, CDK18, SYNPO, GUCD1, TLE5, FOXJ2, MED9, FN3K, HSPB7, RASSF4, UBE2QL1, OBSCN,
CUEDC1, BCL2L2, CCDC9B, BSG, INTS11, DUSP3, UCKL1, PITPNM2, RORC, FBXO31, ARMH3, TMEM109, MAP3K14, VAMP2, LDB3, MAF1, NFS1, MADD, MAPT, NDUFB10, C6orf136, CBX7, NATD1, LYNX1, MKNK2,
PPP1R12C, PANK4, PTP4A3, DELE1, TACC2, JPH2, ACOT8, ANKRD9, HSPB8, CES2, STYXL2, PDHA1, TP53INP2, MARCHF2, MLIP, LIMS2, RILP, GOT2, ECSIT, SRL, BABAM2, ANXA11, MRPS18B, BORCS8, ECH1,
PLPP7, C10orf71, GYPC, ITGA7, FBXW5, ATP1A3, CYC1, ABLIM2, SRPK3, ZNF768, ADPRHL1, C3orf18, GOT1, TAFAZZIN, SLC25A4, USE1, CPT1B, ANKS1A, ASB10, SATB1, MAST2, KLHL38, SLC4A3, GNG7, FBRSL1,
GYG1, SLC48A1, MAP3K3, PPP1R3F, ASB12, GLYR1, RAB6B, BBS5, IP6K3, DYNLL2, RSAD1, PACS2, NDUFB9, SIRT3, MYH7B, MAP4, PPP2R3B, CS, TSHZ1, MYO18A, TRIP10, FXN, BCL2L13, CHKB-CPT1B, SLC25A11,
MAPKAPK2, TPPP, AP3S2, ACSS1, TLE2, MIGA2, MACROD1, PFKM, COQ6, NPLOC4, YBX3, THAP4, ALAS1, MLX, SLC2A4, BCKDHA, PIGT, ACTR1B, HADHA, MAFK, NUDT16, FAM50B, DBNDD2, PLEKHM2, CIPC,
TARS2, A4GALT, ITPK1, FAM219A, ULK3, TNS2, RBFOX1, ASB2, ECHS1, EIF2B5, PACSIN2, HDAC11, NDUFB11, PLA2G4C, DUSP26, SYNPO2L, PTGES2, MAP2K5, ADAMTSL5, MAP2K7, ALS2CL, MOB3C, ECHDC2, TRAPPC9, IGHMBP2,
ARHGAP17, TMEM164, NDRG4, SLC20A2, DNM2, VDAC1, UBE2G2, DNAJC11, SLC25A28, ACAD8, CCDC69, ACOT2, ADPRH, VEGFB, DRC4, SDHB, ST3GAL1, FXYD1, TNS1, INPP5K, ENTPD6, YY1AP1, PMPCA, TOM1L2, PRPF40B
